Organism: Rattus norvegicus
Source: Gene Ontology annotations
Aspect: biological process
Evidence codes: ISO sequence orthology

Genes annotated directly: acts upstream of or within, ISO (4):
Fras1, Ctnnb1, Wnt7b, Fgf10

Further genes annotated to more specific terms (22):
- Pkd1 (polycystin 1, transient receptor potential channel interacting)
- Sox8 (SRY-box transcription factor 8)
- Pax2 (paired box 2)
- Wt1 (WT1 transcription factor)
- Wnt4 (Wnt family member 4)
- Six2 (SIX homeobox 2)
- Grem1 (gremlin 1, DAN family BMP antagonist)
- Smo (smoothened, frizzled class receptor)
- Lhx1 (LIM homeobox 1)
- Hes1 (hes family bHLH transcription factor 1)
- Lgr4 (leucine-rich repeat-containing G protein-coupled receptor 4)
- Pdgfrb (platelet derived growth factor receptor beta)
- Pax8 (paired box 8)
- Calb1 (calbindin 1)
- Sox9 (SRY-box transcription factor 9)
- Gdnf (glial cell derived neurotrophic factor)
- Hes5 (hes family bHLH transcription factor 5)
- Sall1 (spalt-like transcription factor 1)
- Foxj1 (forkhead box J1)
- Fmn1 (formin 1)
- Kif26b (kinesin family member 26B)
- Agtr2 (angiotensin II receptor, type 2)

GO term: metanephros morphogenesis
The process in which the anatomical structures of the metanephros are generated and organized.
Identifier: GO:0003338
Parent terms: is a kidney morphogenesis; part of metanephros development
Child terms with annotated genes: metanephric part of ureteric bud development (3); regulation of metanephros size (2); metanephric nephron morphogenesis (19)
